# histidine catabolic process (GO:0006548)

Organism: Homo sapiens
Source: miEAA, GO Annotations indirect mature

microRNAs (61):
- hsa-let-7d-5p
- hsa-let-7e-5p
- hsa-miR-1-3p
- hsa-miR-101-3p
- hsa-miR-124-3p
- hsa-miR-127-5p
- hsa-miR-1270
- hsa-miR-128-3p
- hsa-miR-1304-5p
- hsa-miR-147a
- hsa-miR-149-5p
- hsa-miR-155-5p
- hsa-miR-196a-5p
- hsa-miR-208a-5p
- hsa-miR-208b-5p
- hsa-miR-2113
- hsa-miR-2115-5p
- hsa-miR-216a-3p
- hsa-miR-3140-3p
- hsa-miR-3187-3p
- hsa-miR-335-5p
- hsa-miR-3650
- hsa-miR-3681-3p
- hsa-miR-3714
- hsa-miR-377-5p
- hsa-miR-3910
- hsa-miR-3911
- hsa-miR-3928-5p
- hsa-miR-4257
- hsa-miR-4433a-3p
- hsa-miR-4434
- hsa-miR-4516
- hsa-miR-4529-5p
- hsa-miR-4531
- hsa-miR-4635
- hsa-miR-5010-3p
- hsa-miR-506-3p
- hsa-miR-5703
- hsa-miR-574-5p
- hsa-miR-582-5p
- hsa-miR-583
- hsa-miR-6086
- hsa-miR-610
- hsa-miR-616-3p
- hsa-miR-620
- hsa-miR-627-5p
- hsa-miR-644a
- hsa-miR-655-5p
- hsa-miR-663b
- hsa-miR-665
- hsa-miR-6806-3p
- hsa-miR-6808-5p
- hsa-miR-6847-5p
- hsa-miR-6867-5p
- hsa-miR-6893-5p
- hsa-miR-7108-5p
- hsa-miR-8060
- hsa-miR-8081
- hsa-miR-873-5p
- hsa-miR-937-5p
- hsa-miR-940
